Organism: Danio rerio
Source: Gene Ontology annotations
Aspect: molecular function
Evidence codes: IBA biological aspect of ancestor; IEA electronic annotation

Genes annotated directly (3):
- adap2 (ArfGAP with dual PH domains 2): enables, IEA
- clvs2 (clavesin 2): enables, IBA
- ttpa (tocopherol (alpha) transfer protein): enables, IBA

Further genes annotated to more specific terms (24):
wipi2, amer2, si:ch211-11n16.2, fcho2, vill, snx14, wdr45, sdc4, flii, exoc1, gramd2aa, zfyve1, si:ch211-176g13.8, picalmb, wdr45b, rag2, exoc7, amer1, scin, scinlb, sestd1, gsna, phlda3, mapkap1

GO term: phosphatidylinositol bisphosphate binding
Binding to phosphatidylinositol bisphosphate.
Identifier: GO:1902936
Parent terms: is a anion binding
Child terms with annotated genes: phosphatidylinositol-4,5-bisphosphate binding (18); phosphatidylinositol-3,4-bisphosphate binding (5); phosphatidylinositol-3,5-bisphosphate binding (8)
